Organism: Canis lupus familiaris
Source: Gene Ontology annotations
Aspect: biological process
Evidence codes: IEA electronic annotation

Genes annotated directly (2):
- C3 (complement C3): involved in, IEA
- C2 (complement C2): involved in, IEA

GO term: positive regulation of apoptotic cell clearance
Any process that activates or increases the frequency, rate or extent of apoptotic cell clearance.
Identifier: GO:2000427
Synonyms: positive regulation of apoptotic cell removal; positive regulation of efferocytosis; positive regulation of programmed cell clearance
Parent terms: is a positive regulation of phagocytosis; is a regulation of apoptotic cell clearance
Regulates: positively regulates apoptotic cell clearance
